Organism: Xenopus tropicalis
Source: Alliance of Genome Resources disease annotations
Evidence codes: IEA electronic annotation

Associated genes (4):
- atic (5-aminoimidazole-4-carboxamide ribonucleotide formyltransferase/IMP cyclohydrolase): implicated via orthology, IEA based on ATIC (Hsa)
- dpys (dihydropyrimidinase): implicated via orthology, IEA based on DPYS (Hsa)
- pnp (purine nucleoside phosphorylase): implicated via orthology, IEA based on PNP (Hsa)
- umps (uridine monophosphate synthetase): implicated via orthology, IEA based on UMPS (Hsa)

Further genes annotated to more specific terms (32):
prps1, LOC100489735, uox, abcg2, xdh, adsl, ada, aox1, LOC101731793, mmp9.2, mmp2, dpyd, aox3, mocos, trpa1, LOC116407809, cad, LOC100491214, tpmt, aprt, ada.2, nudt15, plg, LOC116407811, LOC116407810,
aox2, xrcc1, LOC116407812, hprt1, umod.3, LOC116407732, a1cf

Disease: purine-pyrimidine metabolic disorder
An inherited metabolic disorder involving dysfunction of purine and pyrimidine metabolism.
Identifier: DOID:653
Synonyms: inborn errors of purine-pyrimidine metabolism; purine-pyrimidine metabolism, inborn errors
Parent terms: is a inherited metabolic disorder
Child terms with annotated genes: adenylosuccinase lyase deficiency (1); orotic aciduria (2); xanthinuria (5); adenine phosphoribosyltransferase deficiency (1); poor metabolism of thiopurines (2); phosphoribosylpyrophosphate synthetase superactivity (1); gout (18); dihydropyrimidine dehydrogenase deficiency (2); Lesch-Nyhan syndrome (3); adenosine deaminase deficiency (2); purine nucleoside phosphorylase deficiency (1)
